NONMMUG039925
Mus musculus, miEAA, NPInter mature

microRNAs (6):
- mmu-miR-218-5p
- mmu-miR-19a-3p
- mmu-miR-19b-3p
- mmu-miR-5129-3p
- mmu-miR-302c-3p
- mmu-miR-7002-3p
